Term: urine
Species: Homo sapiens
Database: TISSUES (Jensen lab), knowledge channel; confidence from 1 to 5
Description: Waste material that is secreted by the kidney in vertebrates, is rich in end products of protein metabolism together with salts and pigments, and forms a clear amber and usually slightly acid fluid in mammals but is semisolid in birds and reptiles.
Identifier: BTO:0001419
Aspect: BrendaTissueOBO

Genes annotated directly: confidence 4, UniProtKB-RC (27):
ALB, AMBP, AMY2B, ASAH1, B2M, CD55, CD59, CSF1, DNASE1, EPO, F2, FBLN5, FN1, GAA, GALC, HAMP, KLK1, LYZ, MASP2, PRG4, PSAP, RNASE1, RNASE2, SCGB1A1, SERPINA1,
TNFRSF1A, TNFRSF1B
